microRNA set: Adipocytokine signaling pathway
Species: Mus musculus
Database: miEAA, KEGG mature

microRNAs (147):
mmu-miR-296-3p, mmu-miR-495-3p, mmu-miR-155-5p, mmu-miR-875-5p, mmu-miR-466i-3p, mmu-miR-466e-3p, mmu-miR-29b-3p, mmu-miR-466a-3p, mmu-miR-5133, mmu-miR-342-5p, mmu-miR-22-3p, mmu-miR-5114, mmu-miR-145a-5p, mmu-miR-27a-5p, mmu-miR-139-5p, mmu-miR-466f-3p, mmu-miR-339-5p, mmu-miR-181a-5p, mmu-miR-143-3p, mmu-miR-466d-3p, mmu-miR-10b-5p, mmu-miR-207, mmu-miR-3089-5p, mmu-miR-99b-5p, mmu-miR-19b-3p,
mmu-miR-125a-5p, mmu-miR-5124a, mmu-miR-10a-5p, mmu-miR-467h, mmu-miR-106a-5p, mmu-miR-467e-5p, mmu-miR-146b-5p, mmu-miR-1941-5p, mmu-miR-375-3p, mmu-miR-467b-5p, mmu-miR-17-5p, mmu-miR-1195, mmu-miR-324-3p, mmu-miR-30e-5p, mmu-miR-669n, mmu-miR-182-5p, mmu-miR-335-3p, mmu-miR-1192, mmu-miR-351-5p, mmu-miR-669m-5p, mmu-miR-692, mmu-miR-93-5p, mmu-miR-3102-3p, mmu-miR-29b-1-5p, mmu-miR-26a-5p,
mmu-miR-882, mmu-let-7b-5p, mmu-miR-29c-3p, mmu-miR-329-3p, mmu-miR-101b-3p, mmu-miR-144-3p, mmu-miR-1955-3p, mmu-miR-706, mmu-miR-125b-5p, mmu-miR-669b-5p, mmu-miR-3065-5p, mmu-miR-211-5p, mmu-miR-126a-3p, mmu-miR-541-5p, mmu-miR-876-5p, mmu-miR-467f, mmu-miR-92a-2-5p, mmu-miR-451a, mmu-miR-150-5p, mmu-miR-124-3p, mmu-miR-377-3p, mmu-miR-224-5p, mmu-miR-327, mmu-miR-592-5p, mmu-miR-696,
mmu-miR-7001-3p, mmu-miR-342-3p, mmu-miR-340-5p, mmu-miR-466j, mmu-miR-188-3p, mmu-miR-466m-3p, mmu-miR-291b-3p, mmu-miR-3069-3p, mmu-miR-378a-3p, mmu-miR-376b-3p, mmu-miR-101a-3p, mmu-miR-136-5p, mmu-miR-709, mmu-miR-335-5p, mmu-miR-3057-3p, mmu-miR-106b-5p, mmu-miR-425-5p, mmu-miR-149-5p, mmu-miR-29a-3p, mmu-miR-3064-3p, mmu-miR-363-5p, mmu-miR-362-5p, mmu-miR-199a-3p, mmu-miR-758-3p, mmu-miR-204-5p,
mmu-miR-466l-3p, mmu-miR-214-3p, mmu-miR-466h-5p, mmu-miR-669f-3p, mmu-miR-362-3p, mmu-miR-24-3p, mmu-miR-1969, mmu-miR-3473c, mmu-miR-511-5p, mmu-miR-20a-5p, mmu-miR-350-3p, mmu-miR-669c-3p, mmu-miR-15a-5p, mmu-miR-546, mmu-miR-297b-3p, mmu-miR-19a-3p, mmu-miR-9-5p, mmu-miR-34b-5p, mmu-miR-201-5p, mmu-miR-3077-3p, mmu-miR-3473a, mmu-miR-3475-3p, mmu-miR-3068-5p, mmu-miR-483-5p, mmu-miR-466m-5p,
mmu-miR-677-5p, mmu-miR-7b-5p, mmu-miR-129-5p, mmu-miR-3095-3p, mmu-miR-185-5p, mmu-miR-3964, mmu-miR-298-5p, mmu-miR-804, mmu-miR-3572-3p, mmu-miR-666-3p, mmu-miR-223-3p, mmu-miR-370-3p, mmu-miR-669m-3p, mmu-miR-665-3p, mmu-miR-466o-3p, mmu-miR-466n-3p, mmu-miR-188-5p, mmu-miR-466q, mmu-miR-712-5p, mmu-miR-203-3p, mmu-miR-467g, mmu-miR-3106-5p
